microRNA: rno-miR-664-1-5p
Species: Rattus norvegicus
Database: miRDB v6.0
Method: targets predicted by MirTarget, scored from 50 to 100; a score above 80 is most likely real

Predicted targets, score 80 to 90 (25):
Sarm1 Ptk2b Tut4 Plppr2 Ankrd1 Usp49 Phb1 Klf6 Vcan Ppp1cb Lmln Tmem164 Igf2bp2 Dgkb Epb41l1 Ehd2 Med26 Crem Smpd3 Mal Spata25 Gpx7 Ndst1 Zc3h18 Mpzl2

Predicted targets, score 90 to 100 (10):
- Arhgap35 (Rho GTPase activating protein 35)
- Efnb3 (ephrin B3)
- Laptm5 (lysosomal protein transmembrane 5)
- Rere (arginine-glutamic acid dipeptide repeats)
- Rims1 (regulating synaptic membrane exocytosis 1)
- Srd5a2 (steroid 5 alpha-reductase 2)
- Srf (serum response factor)
- St6galnac6 (ST6 N-acetylgalactosaminide alpha-2,6-sialyltransferase 6)
- Tmem129 (transmembrane protein 129, E3 ubiquitin ligase)
- Tp53inp1 (tumor protein p53 inducible nuclear protein 1)

Transcript models since retired from RefSeq, score 80 or more (1):
NM_001105789
